# Processing of Intronless Pre-mRNAs

Organism: Homo sapiens
Source: Harmonizome dataset Reactome Pathways 2024
Set type: pathway
Association: protein-pathway associations from curated pathways
Measurement: association by literature curation

Genes (20):
CLP1 CPSF1 CPSF2 CPSF3 CPSF4 CPSF6 CPSF7 CSTF1 CSTF2 CSTF2T CSTF3 FIP1L1 NCBP1 NCBP2 NUDT21 PABPN1 PAPOLA PCF11 SYMPK WDR33

Link: https://reactome.org/PathwayBrowser/#/R-HSA-77595
